microRNA set: GO0042054 histone methyltransferase activity
Species: Mus musculus
Database: miEAA, miRWalk GO mature

microRNAs (13):
- mmu-miR-200b-3p
- mmu-miR-9-5p
- mmu-miR-362-5p
- mmu-miR-30e-5p
- mmu-miR-137-3p
- mmu-miR-34b-5p
- mmu-miR-26a-5p
- mmu-miR-425-5p
- mmu-miR-758-3p
- mmu-miR-24-3p
- mmu-miR-125b-5p
- mmu-miR-7b-5p
- mmu-miR-214-3p
